Organism: Homo sapiens
Source: Harmonizome dataset HMDB Metabolites of Enzymes
Set type: metabolite
Association: protein-metabolite associations by manual literature curation
Measurement: association by literature curation

Genes (44):
- PLTP (phospholipid transfer protein)
- LRAT (lecithin retinol acyltransferase)
- PLSCR5 (phospholipid scramblase family member 5)
- ATP8A1 (ATPase phospholipid transporting 8A1)
- ATP8B1 (ATPase phospholipid transporting 8B1)
- PLD1 (phospholipase D1)
- LPCAT2 (lysophosphatidylcholine acyltransferase 2)
- PLA2G1B (phospholipase A2 group IB)
- PLSCR4 (phospholipid scramblase 4)
- PLA2G2C (phospholipase A2 group IIC)
- PLD2 (phospholipase D2)
- ATP8A2 (ATPase phospholipid transporting 8A2)
- ATP10B (ATPase phospholipid transporting 10B (putative))
- SGMS2 (sphingomyelin synthase 2)
- ATP11A (ATPase phospholipid transporting 11A)
- PLA2G2F (phospholipase A2 group IIF)
- PLA2G4A (phospholipase A2 group IVA)
- ATP10A (ATPase phospholipid transporting 10A (putative))
- PLSCR2 (phospholipid scramblase 2)
- PLSCR3 (phospholipid scramblase 3)
- LCAT (lecithin-cholesterol acyltransferase)
- ATP11B (ATPase phospholipid transporting 11B (putative))
- PLA2G5 (phospholipase A2 group V)
- PLSCR1 (phospholipid scramblase 1)
- PCTP (phosphatidylcholine transfer protein)
- PLD4 (phospholipase D family member 4)
- SGMS1 (sphingomyelin synthase 1)
- ATP8B3 (ATPase phospholipid transporting 8B3)
- PLD3 (phospholipase D family member 3)
- CHPT1 (choline phosphotransferase 1)
- LPCAT1 (lysophosphatidylcholine acyltransferase 1)
- PLA2G2D (phospholipase A2 group IID)
- PLA2G2E (phospholipase A2 group IIE)
- CEPT1 (choline/ethanolamine phosphotransferase 1)
- PLA2G2A (phospholipase A2 group IIA)
- ATP8B4 (ATPase phospholipid transporting 8B4 (putative))
- PLA2G3 (phospholipase A2 group III)
- ATP10D (ATPase phospholipid transporting 10D (putative))
- ATP11C (ATPase phospholipid transporting 11C (ATP11C blood group))
- PLA2G10 (phospholipase A2 group X)
- LPCAT3 (lysophosphatidylcholine acyltransferase 3)
- ATP8B2 (ATPase phospholipid transporting 8B2)
- ATP9A (ATPase phospholipid transporting 9A)
- PLA2G12A (phospholipase A2 group XIIA)

Gene set: PC(dm18:0/dm18:1(11Z))
Link: http://www.hmdb.ca/metabolites/HMDB11267
